# regulation of nitric oxide biosynthetic process

Organism: Homo sapiens
Source: miEAA, miRPathDB GO Biological process mature

microRNAs (10):
hsa-miR-101-3p, hsa-miR-125a-5p, hsa-miR-625-3p, hsa-miR-224-5p, hsa-miR-21-5p, hsa-miR-143-3p, hsa-miR-199a-5p, hsa-miR-708-5p, hsa-miR-146a-5p, hsa-miR-135a-5p
